# Post-transplant lymphoproliferative disorder

Organism: Homo sapiens
Source: Enrichr library DisGeNET
Set type: genes associated with a disease
Resource: https://www.disgenet.org

Genes (16):
PIK3CD FCGR3A FCGR3B XIAP MS4A1 IL10 RTEL1 PIK3CG PIK3CB KRT20 TNF CDKN2A PIK3CA NCAM1 PDLIM7 CD19
